decreased UV-damage excision repair during mitotic G1 phase
Schizosaccharomyces pombe, PomBase single-locus phenotype annotations

A cellular process phenotype observed in the vegetative growth phase of the life cycle in which UV-damage excision repair occurs to a lower extent than normal during G1 phase of the mitotic cell cycle. UV-damage excision repair is a DNA repair process that is initiated by an endonuclease that introduces a single-strand incision immediately 5' of a UV-induced damage site, and that acts on both cyclobutane pyrimidine dimers (CPDs) and pyrimidine-pyrimidone 6-4 photoproducts (6-4PPs).

Identifier: FYPO:0004061
Synonyms: decreased UV-damage excision repair during mitotic G1 during vegetative growth; reduced UV-damage excision repair during mitotic G1 phase
Parent terms: is a decreased UV-damage excision repair

Genes whose perturbation gives this phenotype (1):
- rad13 (DNA repair nuclease Rad13): rad13delta (deletion, Other) PMID:9870697
